Organism: Danio rerio
Source: ZFIN single-gene phenotypes, by affected structure or process
Aspect: biological process

Genes whose perturbation gives this phenotype (4):
- alcamb (activated leukocyte cell adhesion molecule b): (disrupted) s356tTg + MO1-alcamb ZDB-PUB-090106-20
- aldh1a2 (aldehyde dehydrogenase 1 family, member A2): (decreased process quality) aldh1a2<i26/i26> ZDB-PUB-060724-4
- chodl (chondrolectin): (disrupted) chodl<ue105/ue105>; ml2Tg ZDB-PUB-191031-13
- gars1 (glycyl-tRNA synthetase 1): (disrupted) WT + MO1-gars1 ZDB-PUB-171223-1

Phenotype: axonogenesis involved in innervation
The neurite development process that generates a long process of a neuron, as it invades a target tissue.
Identifier: GO:0060385
Parent terms: is a axonogenesis; part of innervation
